GO term: negative regulation of extrinsic apoptotic signaling pathway
Species: Rattus norvegicus
Database: Gene Ontology annotations
Description: Any process that stops, prevents or reduces the frequency, rate or extent of extrinsic apoptotic signaling pathway.
Identifier: GO:2001237
Synonyms: negative regulation of extrinsic apoptotic signalling pathway
Parent terms: is a negative regulation of apoptotic signaling pathway; is a regulation of extrinsic apoptotic signaling pathway
Regulates: negatively regulates extrinsic apoptotic signaling pathway
Child terms with annotated genes: negative regulation of extrinsic apoptotic signaling pathway via death domain receptors (35); negative regulation of death-inducing signaling complex assembly (2); negative regulation of extrinsic apoptotic signaling pathway in absence of ligand (33)
Aspect: biological process
Evidence codes: IBA biological aspect of ancestor; IDA direct assay; IEA electronic annotation; IMP mutant phenotype; ISO sequence orthology; ISS sequence or structural similarity

Genes annotated directly (10):
- Ar (androgen receptor): acts upstream of, ISS; ISO
- Cflar (CASP8 and FADD-like apoptosis regulator): acts upstream of or within, ISO | involved in, IEA; ISO
- Htt (huntingtin): involved in, IMP PMID:17124493; ISO
- Igf1 (insulin-like growth factor 1): involved in, IDA (occurs in Leydig cell) PMID:17023532; ISO
- Lgals3 (galectin 3): involved in, IBA; ISO
- Nol3 (nucleolar protein 3): involved in, IBA; ISO
- Park7 (Parkinsonism associated deglycase): involved in, ISS; ISO
- Rela (RELA proto-oncogene, NF-kB subunit): acts upstream of or within, ISO | involved in, ISO
- Ripk1 (receptor interacting serine/threonine kinase 1): acts upstream of or within, ISO | involved in, IEA; ISO
- Src (SRC proto-oncogene, non-receptor tyrosine kinase): involved in, IBA; ISO

Genes annotated directly: involved in, ISO (11):
Itga6, Acvr1, Psme3, Mir142, Zmynd11, Scg2, Tgfbr1, Tnfrsf4, Vegfa, Mir199a2, Bmp4

Genes annotated directly: acts upstream of or within, ISO (17):
Cttn, Dab2, Fcmr, Gclc, Gclm, Il19, Il4, Il7, Lmna, Pak5, Peli3, Phip, Prdx2, Rb1cc1, Rps6kb1, Sgms1, Yap1

Genes annotated directly: involved in, IEA; ISO (7):
- Birc6 (baculoviral IAP repeat-containing 6)
- Gstp1 (glutathione S-transferase pi 1)
- Itgav (integrin subunit alpha V)
- Nrp1 (neuropilin 1)
- Sh3rf1 (SH3 domain containing ring finger 1)
- Siah2 (siah E3 ubiquitin protein ligase 2)
- Tnfaip3 (TNF alpha induced protein 3)

Further genes annotated to more specific terms (61):
Gas1, Arhgef2, Sgk3, Sfrp2, Mir222, Bcl2, Eya1, Mapk7, Bcl2l1, Gata1, Hspa1b, Tmbim1, Gfral, Pea15, Col2a1, Tnfrsf22, Fgf10, Gpx1, Ybx3, Rnf34, Icam1, Tert, Raf1, Itprip, Rffl,
Hmox1, Grina, Gdnf, Faim, Map2k5, Bcl2l10, Nrg1, Hmgb2, Fgg, Unc5b, Mir221, Gsk3b, Klf4, Fgb, Fyn, Il1b, Snai2, Cx3cr1, Hmgb2l1, Stradb, Ddx3x, Dapk1, Cx3cl1, Serpine1, Hgf,
Faim2, Hspa1a, Agap2, Fga, Mcl1, Ctnna1, Brca1, Tnf, Pf4, Csf2, Hmgb2l2
